# thyroid cartilage

Organism: Homo sapiens
Source: Harmonizome dataset TISSUES Text-mining Tissue Protein Expression Evidence Scores
Set type: tissue
Association: protein-tissue associations from automated text-mining of biomedical literature
Measurement: association by text-mining

The largest cartilage of the larynx consisting of two laminae fusing anteriorly at an acute angle in the midline of the neck. The point of fusion forms a subcutaneous projection known as the adams apple. (BRENDA Tissue and Enzyme Source Ontology, BTO_0003655)

Genes (43):
- NOTCH1 (notch receptor 1)
- PDPN (podoplanin)
- BATF2 (basic leucine zipper ATF-like transcription factor 2)
- NCOA1 (nuclear receptor coactivator 1)
- MAPK1IP1L (mitogen-activated protein kinase 1 interacting protein 1 like)
- SERPINB3 (serpin family B member 3)
- GALNT3 (polypeptide N-acetylgalactosaminyltransferase 3)
- STC2 (stanniocalcin 2)
- OR10R2 (olfactory receptor family 10 subfamily R member 2)
- OR10K1 (olfactory receptor family 10 subfamily K member 1)
- HOXA3 (homeobox A3)
- OR10K2 (olfactory receptor family 10 subfamily K member 2)
- GSTT4 (glutathione S-transferase theta 4)
- GALNS (galactosamine (N-acetyl)-6-sulfatase)
- GSTT1 (glutathione S-transferase theta 1)
- PGRMC1 (progesterone receptor membrane component 1)
- HOXA2 (homeobox A2)
- ROS1 (ROS proto-oncogene 1, receptor tyrosine kinase)
- ZNF135 (zinc finger protein 135)
- EMP1 (epithelial membrane protein 1)
- CHPF (chondroitin polymerizing factor)
- STAB2 (stabilin 2)
- BCAN (brevican)
- CYP11B1 (cytochrome P450 family 11 subfamily B member 1)
- EVPL (envoplakin)
- TG (thyroglobulin)
- STC1 (stanniocalcin 1)
- KL (klotho)
- DCT (dopachrome tautomerase)
- GDF5 (growth differentiation factor 5)
- PRRC2A (proline rich coiled-coil 2A)
- TBX1 (T-box transcription factor 1)
- FGF23 (fibroblast growth factor 23)
- SMUG1 (single-strand-selective monofunctional uracil-DNA glycosylase 1)
- MMP8 (matrix metallopeptidase 8)
- COL18A1 (collagen type XVIII alpha 1 chain)
- S100B (S100 calcium binding protein B)
- GRB2 (growth factor receptor bound protein 2)
- TGFB3 (transforming growth factor beta 3)
- KRT5 (keratin 5)
- BMP7 (bone morphogenetic protein 7)
- LGALS3 (galectin 3)
- POMC (proopiomelanocortin)
